Gene set: NVP-BHG712_PC-3
Species: Homo sapiens
Database: Harmonizome dataset LINCS Kinativ Kinase Inhibitor Bioactivity Profiles
Set type: chemical bioactivity profile
Association: kinase-chemical bioactivity profile associations by percent inhibition of kinase by small molecule in cell line
Measurement: chemical bioactivity

Positive association (3):
EPHB2, EPHB4, EPHA2

Negative association (1):
- DGKH (diacylglycerol kinase eta)
